Hyperconvex Fingernails
Homo sapiens, Harmonizome dataset DisGeNET Gene-Phenotype Associations

When viewed on end (with the finger tip pointing toward the examiner's eye) the curve of the fingernail forms a tighter curve of convexity. (Human Phenotype Ontology, HP_0001812)

Link: https://www.disgenet.org/browser/0/1/0/C1844825
Set type: phenotype
Association: gene-phenotype associations curated from genetic association studies
Measurement: genetic association by data aggregation from genome-wide association and other genetic association studies

Genes (11):
ASXL1 CPLX1 CTBP1 FGFRL1 LETM1 MBTPS2 NSD2 PLEC PTDSS1 RPS6KA3 TP63
